Gene list: BIOCARTA_DSP_PATHWAY
Species: Mus musculus
Database: MSigDB 2026.2.Mm, BioCarta pathways
Description: Regulation of MAP Kinase Pathways Through Dual Specificity Phosphatases

Members (9):
- Dusp1 (dual specificity phosphatase 1)
- Dusp2 (dual specificity phosphatase 2)
- Dusp4 (dual specificity phosphatase 4)
- Dusp6 (dual specificity phosphatase 6)
- Dusp8 (dual specificity phosphatase 8)
- Dusp9 (dual specificity phosphatase 9)
- Mapk14 (mitogen-activated protein kinase 14)
- Mapk3 (mitogen-activated protein kinase 3)
- Mapk8 (mitogen-activated protein kinase 8)
